Organism: Homo sapiens
Source: Harmonizome dataset GeneRIF Biological Term Annotations
Set type: biological term
Association: gene-biological term associations from literature-supported statements describing functions of genes
Measurement: association by literature curation

Genes (10):
ARRB1, ARRB2, CDH1, CDH2, GPBAR1, MTOR, PTEN, PTGS2, TWIST1, VIM

Gene list: oleanolic
